erythrocyte homeostasis
Mus musculus, Gene Ontology annotations

Any process of regulating the production and elimination of erythrocytes within an organism.

Identifier: GO:0034101
Synonyms: RBC homeostasis; red blood cell homeostasis
Parent terms: is a myeloid cell homeostasis
Child terms with annotated genes: erythrocyte differentiation (131)
Aspect: biological process
Evidence codes: IEA electronic annotation; IGI genetic interaction; IMP mutant phenotype; ISO sequence orthology

Genes annotated directly (14):
- Ampd3 (adenosine monophosphate deaminase 3): involved in, IMP PMID:23078545
- Axl (AXL receptor tyrosine kinase): acts upstream of or within, IGI with Gas6 PMID:18188450; IMP PMID:18188450
- Bbip1 (BBSome interacting protein 1): acts upstream of or within, IMP PMID:27687499
- Bbs4 (Bardet-Biedl syndrome 4): acts upstream of or within, IMP PMID:27687499; IMP PMID:33426789
- Gpi1 (glucose-6-phosphate isomerase 1): acts upstream of or within, IMP PMID:8417789
- Hmox1 (heme oxygenase 1): involved in, IEA; ISO
- Hoxb6 (homeobox B6): acts upstream of or within, IMP (occurs in spleen) PMID:10996827; IMP (occurs in bone marrow) PMID:10996827
- Ireb2 (iron responsive element binding protein 2): acts upstream of or within, IMP (occurs in blood) PMID:15831703
- Klf2 (Kruppel-like transcription factor 2 (lung)): acts upstream of or within, IMP PMID:15947087
- Nckap1l (NCK associated protein 1 like): involved in, IMP PMID:23424621
- Prdx1 (peroxiredoxin 1): acts upstream of or within, IMP PMID:12891360
- Rps17 (ribosomal protein S17): involved in, IEA; ISO
- Rps24 (ribosomal protein S24): involved in, ISO
- Scnn1b (sodium channel, nonvoltage-gated 1 beta): acts upstream of or within, IMP PMID:28567665

Further genes annotated to more specific terms (129):
- Abcb10 (ATP-binding cassette, sub-family B member 10)
- Acin1 (apoptotic chromatin condensation inducer 1)
- Adar (adenosine deaminase, RNA-specific)
- Add1 (adducin 1)
- Adgrf4 (adhesion G protein-coupled receptor F4)
- Adgrf5 (adhesion G protein-coupled receptor F5)
- Ahsp (alpha hemoglobin stabilizing protein)
- Alas2 (aminolevulinic acid synthase 2, erythroid)
- Ank1 (ankyrin 1, erythroid)
- Arid4a (AT-rich interaction domain 4A)
- Atp5if1 (ATP synthase inhibitory factor subunit 1)
- Bap1 (Brca1 associated protein 1)
- Bcl6 (B cell leukemia/lymphoma 6)
- Bloodlinc (Bloodlinc, erythroid developmental long intergenic non-protein coding transcript)
- Blvrb (biliverdin reductase B)
- Bmp4 (bone morphogenetic protein 4)
- Bpgm (2,3-bisphosphoglycerate mutase)
- Casp3 (caspase 3)
- Cdan1 (codanin 1)
- Cdin1 (CDAN1 interacting nuclease 1)
- Cdk5rap3 (CDK5 regulatory subunit associated protein 3)
- Cebpg (CCAAT/enhancer binding protein gamma)
- Chmp5 (charged multivesicular body protein 5)
- Cited2 (Cbp/p300-interacting transactivator, with Glu/Asp-rich carboxy-terminal domain, 2)
- Diaph3 (diaphanous related formin 3)
- Dmtn (dematin actin binding protein)
- Dnase2a (deoxyribonuclease II alpha)
- Dyrk3 (dual-specificity tyrosine phosphorylation regulated kinase 3)
- Ehbp1l1 (EH domain binding protein 1-like 1)
- Epas1 (endothelial PAS domain protein 1)
- Epo (erythropoietin)
- Ercc2 (excision repair cross-complementing rodent repair deficiency, complementation group 2)
- Etv2 (ets variant 2)
- Exoc6 (exocyst complex component 6)
- Fech (ferrochelatase)
- Flvcr1 (feline leukemia virus subgroup C cellular receptor 1)
- G6pd2 (glucose-6-phosphate dehydrogenase 2)
- G6pdx (glucose-6-phosphate dehydrogenase X-linked)
- Gata1 (GATA binding protein 1)
- Gata3 (GATA binding protein 3)
- Hba-a1 (hemoglobin alpha, adult chain 1)
- Hba-x (hemoglobin X, alpha-like embryonic chain in Hba complex)
- Hbb-b1 (hemoglobin, beta adult major chain)
- Hbb-b2 (hemoglobin, beta adult minor chain)
- Hbb-bh1 (hemoglobin Z, beta-like embryonic chain)
- Hbb-y (hemoglobin Y, beta-like embryonic chain)
- Hbq1a (hemoglobin, theta 1A)
- Hbq1b (hemoglobin, theta 1B)
- Hcls1 (hematopoietic cell specific Lyn substrate 1)
- Hdac6 (histone deacetylase 6)
- Heatr3 (HEAT repeat containing 3)
- Hemgn (hemogen)
- Hmga1 (high mobility group AT-hook 1)
- Hnrnpu (heterogeneous nuclear ribonucleoprotein U)
- Hscb (HscB iron-sulfur cluster co-chaperone)
- Hspa9 (heat shock protein family A (Hsp70) member 9)
- Id2 (inhibitor of DNA binding 2)
- Ikzf1 (IKAROS family zinc finger 1)
- Jak2 (Janus kinase 2)
- Jmjd6 (jumonji domain containing 6)
- Kcnq1 (potassium voltage-gated channel, subfamily Q, member 1)
- Kit (Kit proto-oncogene receptor tyrosine kinase)
- Klf1 (Kruppel-like transcription factor 1 (erythroid))
- Kmt2e (lysine (K)-specific methyltransferase 2E)
- L3mbtl3 (L3MBTL3 histone methyl-lysine binding protein)
- Ldb1 (LIM domain binding 1)
- Lyar (Ly1 antibody reactive clone)
- Lyn (Lyn proto-oncogene, Src family tyrosine kinase)
- Maea (macrophage erythroblast attacher)
- Mb (myoglobin)
- Med1 (mediator complex subunit 1)
- Mfhas1 (malignant fibrous histiocytoma amplified sequence 1)
- Mims2 (mitochondrial inner membrane scaffold 2)
- Mir122 (microRNA 122)
- Mir144 (microRNA 144)
- Mir451a (microRNA 451a)
- Mir451b (microRNA 451b)
- Mpig6b (megakaryocyte and platelet inhibitory receptor G6b)
- Myb (Myb proto-oncogene, transcription factor)
- Ncor1 (nuclear receptor co-repressor 1)
- Nemp1 (nuclear envelope integral membrane protein 1)
- Nfe2l1 (nuclear factor, erythroid derived 2,-like 1)
- Ntrn4it1 (netrin 4, intronic transcript 1)
- Pknox1 (Pbx/knotted 1 homeobox)
- Pla2g10 (phospholipase A2, group X)
- Plcb1 (phospholipase C, beta 1)
- Plek2 (pleckstrin 2)
- Ptpn2 (protein tyrosine phosphatase, non-receptor type 2)
- Rac1 (Rac family small GTPase 1)
- Rac2 (Rac family small GTPase 2)
- Racgap1 (Rac GTPase-activating protein 1)
- Rb1 (RB transcriptional corepressor 1)
- Rcor1 (REST corepressor 1)
- Rhag (Rh associated glycoprotein)
- Rhd (Rh blood group, D antigen)
- Rps14 (ribosomal protein S14)
- Rps19 (ribosomal protein S19)
- Rps6 (ribosomal protein S6)
- Selenow (selenoprotein W)
- Sfxn1 (sideroflexin 1)
- Sh2b3 (SH2B adaptor protein 3)
- Slc11a2 (solute carrier family 11 (proton-coupled divalent metal ion transporters), member 2)
- Slc1a5 (solute carrier family 1 (neutral amino acid transporter), member 5)
- Slc25a38 (solute carrier family 25, member 38)
- Slc25a40 (solute carrier family 25, member 40)
- Slc25a5 (solute carrier family 25 (mitochondrial carrier, adenine nucleotide translocator), member 5)
- Slc4a1 (solute carrier family 4 (anion exchanger), member 1)
- Smad5 (SMAD family member 5)
- Smarca4 (SWI/SNF related, matrix associated, actin dependent regulator of chromatin, subfamily a, member 4)
- Smim1 (small integral membrane protein 1)
- Sox6 (SRY (sex determining region Y)-box 6)
- Sp1 (trans-acting transcription factor 1)
- Sp3 (trans-acting transcription factor 3)
- Spi1 (Spi-1 proto-oncogene)
- Srf (serum response factor)
- Tal1 (T cell acute lymphocytic leukemia 1)
- Tcea1 (transcription elongation factor A (SII) 1)
- Tgfbr3 (transforming growth factor, beta receptor III)
- Thra (thyroid hormone receptor alpha)
- Tmem14c (transmembrane protein 14C)
- Tmod3 (tropomodulin 3)
- Trim10 (tripartite motif-containing 10)
- Tspo2 (translocator protein 2)
- Uba5 (ubiquitin-like modifier activating enzyme 5)
- Ufl1 (UFM1 specific ligase 1)
- Vegfa (vascular endothelial growth factor A)
- Vps13a (vacuolar protein sorting 13A)
- Zbtb7a (zinc finger and BTB domain containing 7a)
- Zfpm1 (zinc finger protein, multitype 1)
